# GO0043372 positive regulation of cd4 positive alpha beta t cell differentiation

Organism: Homo sapiens
Source: miEAA, miRWalk GO mature

microRNAs (4):
- hsa-miR-215-5p
- hsa-miR-373-3p
- hsa-miR-122-5p
- hsa-miR-192-5p
